# sodium:potassium:chloride symporter activity (GO:0008511)

Organism: Mus musculus
Source: miEAA, GO Annotations indirect mature

microRNAs (15):
mmu-miR-136-5p mmu-miR-15a-5p mmu-miR-297a-5p mmu-miR-297b-5p mmu-miR-297c-5p mmu-miR-324-3p mmu-miR-329-3p mmu-miR-362-3p mmu-miR-466f-3p mmu-miR-466i-3p mmu-miR-466m-3p mmu-miR-466o-3p mmu-miR-568 mmu-miR-664-3p mmu-miR-703
